Set: 'de novo' AMP biosynthetic process
Species: Homo sapiens
Database: Harmonizome dataset GO Biological Process Annotations 2023
Description: The chemical reactions and pathways resulting in the formation of adenosine monophosphate (AMP) from inosine 5'-monophosphate (IMP). (Gene Ontology, GO_0044208)
Link: http://amigo.geneontology.org/amigo/term/GO_0044208
Set type: biological process
Association: gene-biological process associations from curated gene annotations
Measurement: association by literature curation

Genes (7):
- GART (phosphoribosylglycinamide formyltransferase, phosphoribosylglycinamide synthetase, phosphoribosylaminoimidazole synthetase)
- ATIC (5-aminoimidazole-4-carboxamide ribonucleotide formyltransferase/IMP cyclohydrolase)
- PFAS (phosphoribosylformylglycinamidine synthase)
- ADSL (adenylosuccinate lyase)
- ADSS2 (adenylosuccinate synthase 2)
- PAICS (phosphoribosylaminoimidazole carboxylase and phosphoribosylaminoimidazolesuccinocarboxamide synthase)
- ADSS1 (adenylosuccinate synthase 1)
